Organism: Homo sapiens
Source: DGIdb

Targets (4):
- GLP1R (glucagon like peptide 1 receptor): DTC
- GBA1 (glucosylceramidase beta 1): DTC
- SMAD3 (SMAD family member 3): DTC
- GMNN (geminin DNA replication inhibitor): DTC

Compound: GNF-PF-2094
